# BNC2-AS1

Organism: Homo sapiens
Source: Enrichr library lncHUB lncRNA Co-Expression
Set type: genes whose expression correlates most with the named gene across public RNA-seq samples
Resource: https://amp.pharm.mssm.edu/lnchub/

Genes (100):
- ACCSL (1-aminocyclopropane-1-carboxylate synthase homolog (inactive) like)
- AGPAT1 (1-acylglycerol-3-phosphate O-acyltransferase 1)
- ALKBH7 (alkB homolog 7, RNA demethylase)
- ALX1 (ALX homeobox 1)
- AMDHD2 (amidohydrolase domain containing 2)
- ANKRD13C-DT (ANKRD13C divergent transcript)
- ANKRD53 (ankyrin repeat domain 53)
- ARL2 (ARF like GTPase 2)
- ARL2-SNX15 (ARL2-SNX15 readthrough (NMD candidate))
- ASB11 (ankyrin repeat and SOCS box containing 11)
- BNC2 (basonuclin zinc finger protein 2)
- C10orf90 (chromosome 10 open reading frame 90)
- C11orf68 (chromosome 11 open reading frame 68)
- CA14 (carbonic anhydrase 14)
- CABLES1 (Cdk5 and Abl enzyme substrate 1)
- CAPN3 (calpain 3)
- CCDC102A (coiled-coil domain containing 102A)
- CCDC140 (CCDC140 long non-coding RNA)
- CDPF1 (cysteine rich DPF motif domain containing 1)
- CEMP1 (cementum protein 1)
- CLCN7 (Cl-/H+ antiporter 7)
- CRTAP (cartilage associated protein)
- CTSF (cathepsin F)
- CUTA (cutA divalent cation tolerance homolog)
- CZIB (CXXC motif containing zinc binding protein)
- DNAJC30 (DnaJ heat shock protein family (Hsp40) member C30)
- DNAJC4 (DnaJ heat shock protein family (Hsp40) member C4)
- EIF4EBP3 (eukaryotic translation initiation factor 4E binding protein 3)
- EVA1B (eva-1 homolog B)
- EXTL1 (exostosin like glycosyltransferase 1)
- FAM53B (family with sequence similarity 53 member B)
- FLYWCH1 (FLYWCH-type zinc finger 1)
- FNDC10 (fibronectin type III domain containing 10)
- FUZ (fuzzy planar cell polarity protein)
- FZD9 (frizzled class receptor 9)
- GAPDHS (glyceraldehyde-3-phosphate dehydrogenase, spermatogenic)
- GLB1L (galactosidase beta 1 like)
- GLMP (glycosylated lysosomal membrane protein)
- GMPR (guanosine monophosphate reductase)
- GPR143 (G protein-coupled receptor 143)
- GYPC (glycophorin C (Gerbich blood group))
- HACL2 (2-hydroxyacyl-CoA lyase 2)
- HCFC1R1 (host cell factor C1 regulator 1)
- HEXIM2 (HEXIM P-TEFb complex subunit 2)
- HIGD2A (HIG1 hypoxia inducible domain family member 2A)
- HSD17B14 (hydroxysteroid 17-beta dehydrogenase 14)
- HSPB2 (heat shock protein family B (small) member 2)
- HSPB2-C11orf52 (HSPB2-C11orf52 readthrough (NMD candidate))
- INO80B (INO80 complex subunit B)
- KCNG2 (potassium voltage-gated channel modifier subfamily G member 2)
- LNP1 (leukemia NUP98 fusion partner 1)
- LRMDA (leucine rich melanocyte differentiation associated)
- LRRN4CL (LRRN4 C-terminal like)
- MCRIP1 (MAPK regulated corepressor interacting protein 1)
- METTL9 (methyltransferase 9, His-X-His N1(pi)-histidine)
- MITF (melanocyte inducing transcription factor)
- MLANA (melan-A)
- MPV17 (mitochondrial inner membrane protein MPV17)
- MVB12A (multivesicular body subunit 12A)
- MYG1 (MYG1 exonuclease)
- NFKBIL1 (NFKB inhibitor like 1)
- OCA2 (OCA2 melanosomal transmembrane protein)
- PARVB (parvin beta)
- PAX3 (paired box 3)
- PEX39 (peroxisomal biogenesis factor 39)
- PGLS (6-phosphogluconolactonase)
- PKNOX2 (PBX/knotted 1 homeobox 2)
- PNMA3 (PNMA family member 3)
- PNMA6A (PNMA family member 6A)
- PPT2 (palmitoyl-protein thioesterase 2)
- PTDSS2 (phosphatidylserine synthase 2)
- RAB3IL1 (RAB3A interacting protein like 1)
- RENBP (renin binding protein)
- RNASEK (ribonuclease K)
- RNASEK-C17orf49 (RNASEK-C17orf49 readthrough)
- SCARF2 (scavenger receptor class F member 2)
- SLC27A1 (solute carrier family 27 member 1)
- SLC7A4 (solute carrier family 7 member 4)
- SNHG32 (small nucleolar RNA host gene 32)
- SNX8 (sorting nexin 8)
- SOX10 (SRY-box transcription factor 10)
- SYDE1 (synapse defective Rho GTPase activating protein 1)
- TBC1D16 (TBC1 domain family member 16)
- THAP8 (THAP domain containing 8)
- TIMM22 (translocase of inner mitochondrial membrane 22)
- TMEM200C (transmembrane protein 200C)
- TNFRSF14 (TNF receptor superfamily member 14)
- TPGS1 (tubulin polyglutamylase complex subunit 1)
- TRIP6 (thyroid hormone receptor interactor 6)
- TSPAN10 (tetraspanin 10)
- TSPAN4 (tetraspanin 4)
- URM1 (ubiquitin related modifier 1)
- USE1 (unconventional SNARE in the ER 1)
- VAT1 (vesicle amine transport 1)
- VEGFB (vascular endothelial growth factor B)
- WDR81 (WD repeat domain 81)
- WTIP (WT1 interacting protein)
- ZNF358 (zinc finger protein 358)
- ZNF362 (zinc finger protein 362)
- ZNF581 (zinc finger protein 581)
